cellular response to anisomycin
Macaca mulatta, Gene Ontology annotations

Any process that results in a change in state or activity of a cell (in terms of movement, secretion, enzyme production, gene expression, etc.) as a result of an anisomycin stimulus.

Identifier: GO:0072740
Parent terms: is a response to anisomycin
Aspect: biological process
Evidence codes: IEA electronic annotation

Genes annotated directly (3):
- ATF2 (activating transcription factor 2): involved in, IEA
- MAPK13 (mitogen-activated protein kinase 13): involved in, IEA
- JUN (Jun proto-oncogene, AP-1 transcription factor subunit): involved in, IEA
